Organism: Homo sapiens
Source: Harmonizome dataset HMDB Metabolites of Enzymes
Set type: metabolite
Association: protein-metabolite associations by manual literature curation
Measurement: association by literature curation

Genes (39):
- PIGC (phosphatidylinositol glycan anchor biosynthesis class C)
- PLEKHA8P1 (pleckstrin homology domain containing A8 pseudogene 1)
- GBA2 (glucosylceramidase beta 2)
- CD1A (CD1a molecule)
- PIGG (phosphatidylinositol glycan anchor biosynthesis class G (EMM blood group))
- GLTP (glycolipid transfer protein)
- PIGO (phosphatidylinositol glycan anchor biosynthesis class O)
- NPC2 (NPC intracellular cholesterol transporter 2)
- GPAA1 (glycosylphosphatidylinositol anchor attachment 1)
- GBGT1 (globoside alpha-1,3-N-acetylgalactosaminyltransferase 1 (FORS blood group))
- CD1E (CD1e molecule)
- PIGA (phosphatidylinositol glycan anchor biosynthesis class A)
- PIGT (phosphatidylinositol glycan anchor biosynthesis class T)
- PIGF (phosphatidylinositol glycan anchor biosynthesis class F)
- PIGW (phosphatidylinositol glycan anchor biosynthesis class W)
- PIGM (phosphatidylinositol glycan anchor biosynthesis class M)
- PIGL (phosphatidylinositol glycan anchor biosynthesis class L)
- GM2A (ganglioside GM2 activator)
- PIGP (phosphatidylinositol glycan anchor biosynthesis class P)
- CPTP (ceramide-1-phosphate transfer protein)
- B3GALT5 (beta-1,3-galactosyltransferase 5)
- B3GNT5 (UDP-GlcNAc:betaGal beta-1,3-N-acetylglucosaminyltransferase 5)
- GLTPD2 (glycolipid transfer protein domain containing 2)
- LBP (lipopolysaccharide binding protein)
- PIGB (phosphatidylinositol glycan anchor biosynthesis class B)
- PIGX (phosphatidylinositol glycan anchor biosynthesis class X)
- PIGY (phosphatidylinositol glycan anchor biosynthesis class Y)
- PLEKHA8 (pleckstrin homology domain containing A8)
- PIGQ (phosphatidylinositol glycan anchor biosynthesis class Q)
- PIGH (phosphatidylinositol glycan anchor biosynthesis class H)
- CD1B (CD1b molecule)
- PIGN (phosphatidylinositol glycan anchor biosynthesis class N)
- PIGV (phosphatidylinositol glycan anchor biosynthesis class V)
- PIGK (phosphatidylinositol glycan anchor biosynthesis class K)
- PIGU (phosphatidylinositol glycan anchor biosynthesis class U)
- CD1C (CD1c molecule)
- PIGZ (phosphatidylinositol glycan anchor biosynthesis class Z (Gwada blood group))
- PIGS (phosphatidylinositol glycan anchor biosynthesis class S)
- CD1D (CD1d molecule)

Set: Ganglioside GD1a (d18:1/16:0)
Link: http://www.hmdb.ca/metabolites/HMDB11794
